Organism: Homo sapiens
Source: miEAA, NPInter mature

microRNAs (4):
hsa-miR-1285-3p, hsa-miR-3121-3p, hsa-miR-374b-3p, hsa-miR-612

microRNA set: APOBEC3F
